# dihydrosphingosine-1-phosphate phosphatase activity

Organism: Mus musculus
Source: Gene Ontology annotations
Aspect: molecular function
Evidence codes: EXP inferred from experiment; IEA electronic annotation; ISO sequence orthology; ISS sequence or structural similarity

Catalysis of the reaction: dihydrosphingosine 1-phosphate + H2O = dihydrosphingosine + phosphate.

Genes annotated directly (2):
- Sgpp1 (sphingosine-1-phosphate phosphatase 1): enables, EXP PMID:11756451; EXP PMID:12411432; IEA; ISO
- Sgpp2 (sphingosine-1-phosphate phosphatase 2): enables, ISS; IEA; ISO

Identifier: GO:0070780
Synonyms: dihydrosphingosine-1-phosphate phosphohydrolase activity; sphinganine-1-phosphate phosphatase activity
Parent terms: is a phosphatase activity
